Organism: Homo sapiens
Source: ChEA3 tissue library, fibroblast
Content: genes co-expressed with the factor in samples of this tissue

Co-expressed genes (300):
ERBIN, NRIP1, MBNL1, ITCH, ATL3, NR3C1, ADAMTS6, ARFGEF2, ARHGAP21, IQGAP1, TAOK1, ARHGAP29, PRKAA1, ATP13A3, ANKRD28, DNAJC13, FRYL, AC013461.1, PDS5A, UHMK1, NF1, ABL2, NCOA3, DLC1, ELL2,
TRIP12, PLEKHA2, NRP1, EGFR, VGLL3, TRPM7, ATM, ZFP91, CRIM1, DST, CDV3, PURB, TIPARP, TRIO, RNF169, STAG1, CEP192, TEAD1, EPG5, ATP11B, MAP3K2, RASSF8, LIMA1, FAM91A1, LIN54,
PEAK1, GNG12, SSR3, CAB39, ZNF621, NOTCH2, PTPN14, CPLANE1, NAV3, FGF2, ROCK2, FRMD6, CAMSAP2, DOCK10, PCGF5, GNE, TACC1, CLOCK, MED13L, DCBLD2, SUZ12, DPYD, MED13, ANKRD50, LPGAT1,
POLK, NR1D2, ASH1L, ANLN, STK4, BNC1, SMCHD1, UBR3, HIF1A, SACS, SLC16A7, NSD3, DOCK5, ATP2B1, SNTB2, ELK4, AKAP11, XRN1, NECTIN3, RBL1, PPFIBP1, RAPH1, PDE8A, CCP110, EPC2,
BOD1L1, AHR, MET, SETD7, TMOD3, ERN1, ZHX3, ACAP2, AP4E1, CEP350, GBE1, CEP170, MALT1, WDR76, PRKCA, SMG1P1, ITPRIPL2, NBPF10, LTN1, ARHGEF28, SMG1, INPP4B, TANC2, SUMO2P1, MBD2,
PIK3CA, ZC3H11A, ANKRD13A, SLF2, WDFY3, NIBAN1, MAML2, ASCC3, AFF4, BMP2K, PPP4R2, SETX, AHNAK, DOCK7, DENND4C, PBRM1, STEAP2, HERC4, LNPEP, TASOR2, SFT2D2, FAM13B, ATP8B1, AHCTF1, ANKIB1,
VCPIP1, SLFN5, DSEL, SPRED1, LIN7C, SASH1, NBPF19, BIRC2, FHIP2A, MDM2, RNF213, SLC43A3, KATNAL1, SLC9A7, SMC5, ETS1, SRGN, CDC42BPA, IL1A, ZBED6, KIF13A, ERC1, SP3, GOLGA3, ERCC6,
TOR1AIP2, SMAD2, ZNF148, NAV1, HIPK3, LMBRD2, CLIP1, UGCG, RASA2, CNST, PPP6R3, PALM2AKAP2, PLOD2, FUT8, IRAK3, FNDC3B, TRIP11, CDK13, ARHGAP18, DLG1, UTP20, PCNX4, HYCC1, NAV2, CXCL1,
RICTOR, WASHC4, PRDM2, NCOA6, OSBPL8, NIN, SH3RF1, CEP97, FAM111A, RASA1, IL1RAP, GPATCH2L, UBR1, BMPR2, GSK3B, GOLGB1, CDK6, PLEKHM3, SLK, PAPPA, CEP135, BACH1, SPECC1L, LMAN1, STEAP1,
TMF1, RAB22A, TLK2, SPAG9, CYLD, ZC3H12C, RAB21, AAK1, PPP1R12A, ATXN7, ZHX1, TRAM2, GAS2L3, KNL1, ZNFX1, EDEM1, DNMBP, USP24, SMG1P3, CIP2A, BDP1, NSD2, BRIP1, PTPN11, VPS13C,
SNX29, MOB1A, FRS2, RBMS1, PDGFC, MACF1, CH17-472G23.4, UBA6, NEDD4, ZFX, SMURF2, CSNK1G1, DSE, TAB2, CKAP2L, DPY19L1, ATR, SAMD8, BZW1P2, ASAP2, PPP2R3A, VPS13B, IL6ST, HECA, CDC27,
KLF7, ROCK1, FOSL2, CLMP, AKT3, LILRA2, CCBE1, MAPK14, KIF23, DDR2, AL109923.1, PPP4R1, TGFBR2, BMAL2, KIF14, GOLGA4, TBX18, MTDH, NFAT5, FARP2, UBE3A, SLC39A9, INSYN2B, SOCS6, ATP2B4

Transcription factor: ZBTB38 (zinc finger and BTB domain containing 38)
